# LINC02179

Organism: Homo sapiens
Source: Enrichr library lncHUB lncRNA Co-Expression
Set type: genes whose expression correlates most with the named gene across public RNA-seq samples
Resource: https://amp.pharm.mssm.edu/lnchub/

Genes (100):
TAS2R39, OR8I2, USP17L26, OR12D3, OR2T27, FAM47B, ADAM30, DGKZ, OR2F2, USP17L23, USP17L19, USP17L13, KRTAP6-3, C10orf53, OR10J5, OR5BS1, USP17L22, OR14J1, OR13C8, USP17L30, USP17L25, OR52A1, USP17L18, USP17L27, OR4D5,
OR8H1, OR6K6, USP17L15, CATSPER4, FAM186A, CREB3L1, ZCCHC13, OR5A2, USP17L24, OR4C5, USP17L21, OR52B2, SMIM36, SCN10A, GSTT4, OR5L2, KLF18, OR7A17, OR1N2, USP17L29, DEFB116, TRIM75, OR2T34, C20orf173, OR10K1,
USP17L28, ANKRD30BL, CCDC73, USP17L11, FAM236C, OR6Q1, TMPRSS12, OR4K5, OR8H2, OR8B12, OR10Z1, OR51V1, OR4D9, OR4C13, ZIM3, PROP1, OR10C1, DEFB107B, OR8U3, OR4X1, OR1A2, OR2M7, OR9Q2, OR6B2, OR11L1,
OR8K1, PRAMEF18, OR5AS1, CBLL2, OR8J3, OR1S2, OR10W1, OR6N2, USP17L5, OR4D11, CCT8L2, OR1A1, TAS2R7, OR6Y1, LRTM3, SLC36A3, MGAT4D, OR10G3, NLRP2B, USP17L20, PRR23B, OR6S1, OR5D13, OR5K3, OR10V1
